# EGFR-dependent Endothelin signaling events

Organism: Homo sapiens
Source: Harmonizome dataset PID Pathways
Set type: pathway
Association: protein-pathway associations from curated pathways
Measurement: association by literature curation

Genes (8):
EDN1, EDNRA, EGF, EGFR, GRB2, HRAS, MTOR, SOS1

Link: http://public.ndexbio.org/#/network/d4563605-6191-11e5-8ac5-06603eb7f303
